nitroglycerin metabolic process
Homo sapiens, Gene Ontology annotations

The chemical reactions and pathways involving nitroglycerin, a well-known nitrate ester and an important component of dynamite and other propellants. Toxic to algae, invertebrate, and vertebrates.

Identifier: GO:0018937
Synonyms: NG metabolic process; NG metabolism; nitroglycerin metabolism
Parent terms: is a xenobiotic metabolic process
Aspect: biological process
Evidence codes: IDA direct assay; IMP mutant phenotype

Genes annotated directly (1):
- ALDH2 (aldehyde dehydrogenase 2 family member): involved in, IMP PMID:16440063; IDA PMID:19506075
